# TG(22:5(4Z,7Z,10Z,13Z,16Z)/22:5(4Z,7Z,10Z,13Z,16Z)/22:6(4Z,7Z,10Z,13Z,16Z,19Z))

Organism: Homo sapiens
Source: Harmonizome dataset HMDB Metabolites of Enzymes
Set type: metabolite
Association: protein-metabolite associations by manual literature curation
Measurement: association by literature curation

Genes (34):
APOA1, APOA4, APOA5, APOB, APOC3, APOE, CD36, CEL, CES1, CETP, CPT1A, CPT1B, CPT2, DGAT1, DGAT2, LIPA, LIPC, LIPE, LIPF, LIPG, LPL, MGLL, MOGAT1, MOGAT2, MOGAT3,
MTTP, P4HB, PLB1, PNLIP, PNLIPRP1, PNLIPRP2, PNPLA3, PNPLA4, SLC27A1

Link: http://www.hmdb.ca/metabolites/HMDB55091
